Organism: Mus musculus
Source: miEAA, miRWalk GO mature

microRNAs (2):
mmu-miR-124-3p, mmu-miR-324-3p

microRNA set: GO0097178 ruffle assembly
